# intermediate filament binding

Organism: Homo sapiens
Source: Gene Ontology annotations
Aspect: molecular function
Evidence codes: IBA biological aspect of ancestor; IDA direct assay; IEA electronic annotation; IPI physical interaction; ISS sequence or structural similarity; NAS non-traceable author statement

Binding to an intermediate filament, a distinct elongated structure, characteristically 10 nm in diameter, that occurs in the cytoplasm of higher eukaryotic cells. Intermediate filaments form a fibrous system, composed of chemically heterogeneous subunits and involved in mechanically integrating the various components of the cytoplasmic space.

Genes annotated directly (6):
- PKP1 (plakophilin 1): enables, NAS PMID:10852826
- NES (nestin): enables, IEA; ISS
- MTM1 (myotubularin 1): enables, IDA PMID:21135508
- EPPK1 (epiplakin 1): enables, IPI with KRT14, KRT14, KRT5, KRT18 PMID:15671067; IPI with KRT1, VIM, DES PMID:16923132; IEA
- SYNM (synemin): enables, ISS; IBA; IEA
- PKP2 (plakophilin 2): enables, IDA PMID:10852826

Further genes annotated to more specific terms (5):
KRT74, KRT14, SACK1H, SIRT1, VIM

Identifier: GO:0019215
Parent terms: is a binding
Child terms with annotated genes: keratin filament binding (6)
